Organism: Candida albicans SC5314
Source: Gene Ontology annotations
Aspect: biological process
Evidence codes: IBA biological aspect of ancestor; IMP mutant phenotype

Genes annotated directly (1):
- REV1: acts upstream of or within, IMP PMID:40671667 | involved in, IBA

GO term: error-free translesion synthesis
The conversion of DNA-damage induced single-stranded gaps into large molecular weight DNA after replication by using a specialized DNA polymerase or replication complex to insert a defined nucleotide across the lesion. This process does not remove the replication-blocking lesions but does not causes an increase in the endogenous mutation level. For S. cerevisiae, RAD30 encodes DNA polymerase eta, which incorporates two adenines. When incorporated across a thymine-thymine dimer, it does not increase the endogenous mutation level.
Identifier: GO:0070987
Parent terms: is a translesion synthesis
